GO term: protein heterodimerization activity
Species: Bos taurus
Database: Gene Ontology annotations
Description: Binding to a nonidentical protein to form a heterodimer.
Identifier: GO:0046982
Parent terms: is a protein dimerization activity
Aspect: molecular function
Evidence codes: IBA biological aspect of ancestor; IDA direct assay; IEA electronic annotation; ISS sequence or structural similarity

Genes annotated directly (3):
- DDIT3 (DNA damage inducible transcript 3): enables, ISS; IBA
- PAFAH1B1 (platelet activating factor acetylhydrolase 1b regulatory subunit 1): enables, IDA PMID:10542206
- PAFAH1B2 (platelet activating factor acetylhydrolase 1b catalytic subunit 2): enables, IDA PMID:10542206

Genes annotated directly: enables, IEA (214):
ABTB2, G5E6E8, A0A3Q1M1Z1, A0ABI0P367, A0AAA9TKM2, RALGAPB, LOC115945178, RRAGC, SUPT4H1, G3N0F3, DUOX1, IRAK3, DRAP1, LOC616431, A0AAA9RXV7, MEF2A, GTF2A1, KCNK13, LOC100301024, MAPK4, P68432, LOC100847716, IRAK1, POLE4, A0AAA9S9E6,
SUPT7L, H2B, LOC619094, H2BK1, KCNK3, P62803, H2BC11, GADD45A, H2AC6, UBA3, ARNT2, FZD9, HEXA, TAF12, TAF9, A0AAA9SZG7, TAF9B, ZHX2, ADRA1B, Q09YL7, F1MJU1, POLE3, KATNB1, H2AC21, LOC107132619,
BARD1, TFEB, E1B7N2, BMP6, G3N081, P0C0S9, GPHB5, NPAS1, NFYC, P62808, H2AZ2, H2AC20, ERBB2, G3MWH4, H3-3D, RRAGD, CYBA, ADRB1, TAF4, H2AL3, A0AAA9TDR2, H2AJ, GCA, MAPK6, SUBH2BV,
USF1, H2BC1, H3-4, NFYB, H2AC10, CD247, SDCBP, SLC3A1, FXR2, KATNA1, LOC132346643, LOC781224, G3N080, H3-3A, KCNK5, AGTR1, SUPT3H, TLR6, LOC101906592, TAF6L, H2AX, LOC107131556, H2AC1, LOC614881, DR1,
CHRAC1, BAK1, LOC132345710, ZBTB1, MICU3, H4C12, A0ABI0NJH9, ATF2, H2AC12, KCNK9, TAF3, H2AZ1, MLX, CENPT, PRMT5, A0AAA9TJG5, LOC524236, JDP2, IL17A, A0A3Q1LNX0, G3N2A3, BHLHE41, TAF7, DGKD, H2BC3,
A0A3Q1LMR9, A0ABI0NWC0, H2BC26, NPAS4, HIST1H4D, LOC107131385, IL12B, ABTB3, GABBR2, SIM2, LOC782601, H2AL1Q, A0AAA9TPY5, A0ABI0P0R8, NEUROD2, PIK3R2, TAF11, H4C2, LOC613345, TCOF1, HIST2H3D, TAF8, NEUROD1, METTL3, LOC132344729,
BHLHE40, MLXIPL, NOLC1, JAM3, LOC525863, ATF6, A0AAA9RY85, TOP2A, CAV2, SLC7A9, H2BC12, KCNK16, A0ABI0NRB4, LOC132346307, TUBA1A, YWHAH, GPHA2, CENPW, A0AAA9SR86, SNX2, NAE1, PSMF1, LOC526226, H2BC5, EXT1,
BHLHA9, H2BN1, LOC112442960, H2BC15, KRT1, A0AAA9S2K6, LOC132344755, A0A3Q1M588, CENPA, TAF6, LOC100297725, LOC528006, MACROH2A1, RCC1, TAF4B, F1MXH9, P84227, PGLYRP4, SOS1, MACROH2A2, H3-5, A0A3Q1MJQ1, H2AC25, LOC526789, LOC523458,
SNX1, MICU1, EXT2, A0ABI0NUH6, CYBB, GTF2A2, PEF1, ABCG1, H4C14, LOC507930, KCNK12, TAF13, CENPS, ADD2

Genes annotated directly: enables, IEA; ISS (11):
P4HB, TRMT112, KRT25, PAFAH1B3, HIF1A, SLC51B, DBP, MTTP, KRT10, FXR1, ADRA1A

Genes annotated directly: enables, ISS (19):
ARNT ATF4 BUD23 CHUK HSF1 IKBKB IKBKG IKZF3 ITGA3 ITGB1 KCNB2 KCNK1 NR4A1 NR4A2 SEPHS1 TPM1 TPM2 TUBB2B XBP1

Genes annotated directly: enables, ISS; IEA (4):
- MIGA2 (mitoguardin 2)
- PPP2CA (protein phosphatase 2 catalytic subunit alpha)
- SLC51A (solute carrier family 51 member A)
- APOA2 (apolipoprotein A2)
